Organism: Homo sapiens
Source: miEAA, miRWalk GO mature

microRNAs (24):
hsa-miR-138-5p, hsa-miR-92a-3p, hsa-miR-151a-5p, hsa-miR-615-3p, hsa-miR-335-5p, hsa-miR-223-3p, hsa-miR-30b-5p, hsa-miR-204-5p, hsa-miR-26b-5p, hsa-miR-339-5p, hsa-miR-21-5p, hsa-miR-324-5p, hsa-let-7c-5p, hsa-miR-128-3p, hsa-miR-17-5p, hsa-miR-98-5p, hsa-miR-129-2-3p, hsa-miR-26a-5p, hsa-miR-129-5p, hsa-miR-30c-5p, hsa-miR-340-5p, hsa-let-7b-5p, hsa-miR-148b-3p, hsa-miR-191-5p

microRNA set: GO0003211 cardiac ventricle formation
